negative regulation of MHC class II biosynthetic process
Mus musculus, Gene Ontology annotations

Any process that stops, prevents, or reduces the frequency, rate or extent of the chemical reactions and pathways resulting in the formation of MHC class II.

Identifier: GO:0045347
Synonyms: down regulation of MHC class II biosynthetic process; down-regulation of MHC class II biosynthetic process; downregulation of MHC class II biosynthetic process; negative regulation of major histocompatibility complex class II biosynthesis; negative regulation of major histocompatibility complex class II biosynthetic process; negative regulation of MHC class II anabolism
Parent terms: is a negative regulation of macromolecule biosynthetic process; is a regulation of MHC class II biosynthetic process
Regulates: negatively regulates MHC class II biosynthetic process
Aspect: biological process
Evidence codes: IDA direct assay; IEA electronic annotation; ISO sequence orthology

Genes annotated directly (5):
- Il10 (interleukin 10): involved in, IEA; ISO
- Marchf8 (membrane associated ring-CH-type finger 8): involved in, IDA PMID:16785530
- Nfx1 (nuclear transcription factor, X-box binding 1): acts upstream of or within, IDA PMID:12047746
- Spi1 (Spi-1 proto-oncogene): involved in, IDA (has input H2-Ab1) PMID:7592651
- Taf7 (TATA-box binding protein associated factor 7): involved in, IEA; ISO
